SOX7 (SRY-box transcription factor 7)
Homo sapiens, ChEA3 tissue library, fibroblast

Content: genes co-expressed with the factor in samples of this tissue

Co-expressed genes (300):
CYP4F8, LILRB1, SPATA6L, CYP1A2, SEC14L6, NLRP12, RP11-270M14.1, ATP1A4, VWA5B1, SGSM1, CTRC, CEACAM22P, AGXT, AC110926.4, TMEM105, CFAP97D1, RNF125, TRIM73, IKZF3, PRRG4, SMIM31, LY9, RP11-307A17.2, IYD, PTPN7,
DNAAF1, TRIM58, FFAR4, YWHAQP5, VSIG1, TNFSF14, CR1, ZIM3, PRSS40A, RSPH10B2, RASSF6, SIDT1, RP11-586D19.1, AC156455.2, TASL, FCAR, CFAP107, CD84, RSPH10B, INGX, AC016712.1, HYAL4, C2orf81, SACK1F, VAV1,
MDS2, DCDC1, PLA2G2D, FRMPD1, WNT9B, ZNF843, PRR19, NYAP2, NWD1, TLCD3B, MEFV, SEC14L4, STMND1, RP11-624J6.2, DNAH3, FAM227A, SIGLEC8, RP1L1, CTC-281F24.3, RCSD1, FNBP1P1, CYP4F3, GGT6, CTB-134H23.3, NOS2P3,
TCF23, CLEC7A, KIR3DX1, PSPN, MYO1F, ZNF674, ZNF157, CACNG8, LDHAL6CP, ANKRD45, KCNC2, TAS2R4, CCL22, SLC15A2, TBC1D27P, PIGR, CATSPERG, ANXA13, DGKB, ALDH1L1, SLC30A2, RP11-74M13.4, FRMPD3, CSNK1A1, CFAP221,
SFTPB, ASPA, OPRD1, CD300LG, CD22, DMBT1L1, DIRAS2, AL353898.1, SHE, TOR1AIP2, C4BPB, CDC20B, CYP2B7P, MAP1LC3C, NR1I3, CHP1, FUT6, LRRC37A5P, PDILT, CRTAM, RP11-339B9.1, TERB1, TRA2A, AC009967.3, TCAM1P,
PCDHGA8, RP11-566K19.12, RP5-1000K24.2, ARL11, APOC1P1, RASL10B, CABP4, PDE6A, SLIRP-OT1, CYTH4, SLC13A5, HAMP, SPN, CREG2, RP11-111F16.2, ZDHHC8BP, BNIP3P37, BNIP3P28, FBXW10, DMC1, RP11-124D2.7, TTC22, ABHD1, MAST1, AL365202.1,
SYTL1, CTB-167G5.6, DNAJB13, ZNF716, TSLIG3C, IGHVII-28-2, TRPV3, SLC19A3, MAP4K1, MKRN9P, RP11-466F5.6, AK9, WBP2NL, IGHVII-30-43, HTRA4, VENTXP4, CAPZA1, RP11-809N15.3, TBL1XR1, CDH17, BPIFB1, LINC03042, ATP6V0D2, SLC15A1, ATF7IP2,
KCNA7, CTCFL, CTD-2547L16.3, FLT3LG, CFAP70, ARHGDIG, RNF212, SLC14A2, PLA2G4D, RP11-791G16.2, OTUD6A, NPFFR1, LPO, TMC2, PLIN5, MZB1, RAP2B, ELOCP33, CIROZ, RP11-480I12.9, ACER1, ASB11, SLC22A11, CCDC198, CDHR4,
IARS2P1, UGT1A1, RP11-231P20.2, CCDC88B, PPP1CB, MTCO1P25, ILDR1, ZNF169, RP11-1016B18.1, MPV17L, C6orf163, ZNF793, MIER1, DUOX1, LILRA6, PLEKHD1, MRPS17P1, RD3, LRMDA, NLRC3, RP11-551L14.4, BBIP1, NEIL1, CTD-2521M24.4, RP11-382D8.5,
FCRL2, TMEM145, FLJ42102, PYGM, AL354828.2, PRR23C, FAM221A, RP13-198D9.4, PINLYP, IL23R, FGD5P1, TNFRSF9, TMPRSS13, RENBP, ARHGAP15, AF111168.1, ZNF556, NANOGP1, SLC52A1, CTD-2542C24.2, CD96, ATP1B4, GP2, FER1L5, FAM9B,
TCERG1L, ZNF345, PRSS27, PSME2P2, DOCK5, SRARP, MYCBPAP, RERG, WFDC8, IQCF3, BRDT, CCDC62, PTCHD1, ZNF396, SIM2, TRPM6, ADH4, MRLN, CARD14, MARCKS, EEF1GP1, ELMOD1, STRC, SLC25A34, HSP90AA6P,
AP005901.1, MIOX, TBX6, CA5A, MRO, LAIR1, IAPP, GMFG, NBPF17P, CELA2A, EYS, CCDC162P, CLEC4C, BICC1, AGBL4, SLC47A1, ABC7-42404400C24.1, RP11-288E14.2, RPS6KL1, RP11-64K7.1, MAEL, AP002962.1, CTD-3088G3.8, ANKLE1, C6orf62
